Disease: gonadoblastoma
Species: Homo sapiens
Database: Alliance of Genome Resources disease annotations
Description: A cell type benign neoplasm that is composed_of a mixture of gonadal elements, such as large primordial germ cells, immature Sertoli cells or granulosa cells of the sex cord, and gonadal stromal cells (which comprises the granulosa, theca, and fibrocyte cells).
Identifier: DOID:3301
Synonyms: gonadoblastomas
Parent terms: is a cell type benign neoplasm; is a endocrine organ benign neoplasm; is a blastoma; is a 46,XY complete gonadal dysgenesis; is a Germ Cell and Embryonal Neoplasms; is a Gonadal Tissue Neoplasms
Evidence codes: IEA electronic annotation

Associated genes (4):
- ALPG (alkaline phosphatase, germ cell): implicated via orthology, IEA based on PHO8 (Sce)
- ALPI (alkaline phosphatase, intestinal): implicated via orthology, IEA based on PHO8 (Sce)
- ALPL (alkaline phosphatase, biomineralization associated): implicated via orthology, IEA based on PHO8 (Sce)
- ALPP (alkaline phosphatase, placental): implicated via orthology, IEA based on PHO8 (Sce)
